Gene set: TG(24:0/20:4(8Z,11Z,14Z,17Z)/18:2(9Z,12Z))
Species: Homo sapiens
Database: Harmonizome dataset HMDB Metabolites of Enzymes
Link: http://www.hmdb.ca/metabolites/HMDB47614
Set type: metabolite
Association: protein-metabolite associations by manual literature curation
Measurement: association by literature curation

Genes (34):
- PNLIPRP1 (pancreatic lipase related protein 1)
- LIPA (lipase A, lysosomal acid type)
- MOGAT3 (monoacylglycerol O-acyltransferase 3)
- CPT1A (carnitine palmitoyltransferase 1A)
- APOA5 (apolipoprotein A5)
- MOGAT1 (monoacylglycerol O-acyltransferase 1)
- MTTP (microsomal triglyceride transfer protein)
- APOA4 (apolipoprotein A4)
- PNLIP (pancreatic lipase)
- APOC3 (apolipoprotein C3)
- APOE (apolipoprotein E)
- CETP (cholesteryl ester transfer protein)
- DGAT1 (diacylglycerol O-acyltransferase 1)
- CPT2 (carnitine palmitoyltransferase 2)
- LIPF (lipase F, gastric type)
- MGLL (monoglyceride lipase)
- LIPC (lipase C, hepatic type)
- CEL (carboxyl ester lipase)
- APOA1 (apolipoprotein A1)
- PNPLA4 (patatin like domain 4, phospholipase and triacylglycerol lipase)
- DGAT2 (diacylglycerol O-acyltransferase 2)
- CD36 (CD36 molecule (CD36 blood group))
- PNLIPRP2 (pancreatic lipase related protein 2 (gene/pseudogene))
- LIPE (lipase E, hormone sensitive type)
- LIPG (lipase G, endothelial type)
- LPL (lipoprotein lipase)
- PLB1 (phospholipase B1)
- APOB (apolipoprotein B)
- P4HB (prolyl 4-hydroxylase subunit beta)
- CPT1B (carnitine palmitoyltransferase 1B)
- CES1 (carboxylesterase 1)
- SLC27A1 (solute carrier family 27 member 1)
- PNPLA3 (patatin like domain 3, 1-acylglycerol-3-phosphate O-acyltransferase)
- MOGAT2 (monoacylglycerol O-acyltransferase 2)
